microRNA set: Uty
Species: Mus musculus
Database: miEAA, miRTarBase mature

microRNAs (16):
mmu-miR-466n-3p mmu-miR-466d-3p mmu-miR-466a-3p mmu-miR-466o-3p mmu-miR-466p-3p mmu-miR-1b-5p mmu-miR-669f-3p mmu-miR-467g mmu-miR-466e-3p mmu-miR-466m-3p mmu-miR-467f mmu-miR-669m-3p mmu-miR-297b-3p mmu-miR-466b-3p mmu-miR-466f-3p mmu-miR-466c-3p
